Organism: Danio rerio
Source: Gene Ontology annotations
Aspect: biological process
Evidence codes: IEA electronic annotation

Genes annotated directly (2):
- mpc2a (mitochondrial pyruvate carrier 2a): involved in, IEA
- mpc1 (mitochondrial pyruvate carrier 1): involved in, IEA

GO term: pyruvate import into mitochondria
The process in which pyruvate is transported from the cytosol into the mitochondrial matrix.
Identifier: GO:0006850
Parent terms: is a import into the mitochondrion; is a pyruvate transmembrane transport
